# dihydrosphingosine-1-phosphate phosphatase activity

Organism: Rattus norvegicus
Source: Gene Ontology annotations
Aspect: molecular function
Evidence codes: IEA electronic annotation; ISO sequence orthology; ISS sequence or structural similarity

Catalysis of the reaction: dihydrosphingosine 1-phosphate + H2O = dihydrosphingosine + phosphate.

Genes annotated directly (2):
- Sgpp2 (sphingosine-1-phosphate phosphatase 2): enables, ISO
- Sgpp1 (sphingosine-1-phosphate phosphatase 1): enables, ISS; IEA; ISO

Identifier: GO:0070780
Synonyms: dihydrosphingosine-1-phosphate phosphohydrolase activity; sphinganine-1-phosphate phosphatase activity
Parent terms: is a phosphatase activity
